DNA double-strand break processing involved in repair via single-strand annealing
Dictyostelium discoideum, Gene Ontology annotations

The 5' to 3' exonucleolytic resection of the DNA at the site of the break to form a 3' single-strand DNA overhang that results in the repair of a double strand break via single-strand annealing.

Identifier: GO:0010792
Parent terms: is a DNA double-strand break processing; part of double-strand break repair via single-strand annealing
Aspect: biological process
Evidence codes: IBA biological aspect of ancestor

Genes annotated directly (2):
- DDB_G0291466 (hypothetical protein): involved in, IBA
- DDB_G0279107 (hypothetical protein): involved in, IBA
